Organism: Caenorhabditis elegans
Source: WormEnrichr library GO Biological Process AutoRIF Predicted zscore
Set type: genes predicted for the term from their co-expression with genes already linked to it

Genes (200):
camt-1, nhr-4, arrd-17, unc-79, cpna-5, lev-10, rgs-6, marc-5, seb-3, H10E21.5, klu-2, dmsr-6, rpy-1, F19C6.3, cdka-1, gbb-1, M03C11.1, W05H12.1, pde-4, lgc-56, T07F12.4, sad-1, C26D10.6, cha-1, nanp-1,
ZC581.9, nep-21, T13H5.1, shl-1, dyn-1, ckk-1, unc-17, bam-2, glb-25, cal-4, mef-2, rhgf-1, exp-2, lgc-50, klp-4, dop-2, daf-5, lgc-46, unc-2, ccb-1, jph-1, tbc-8, snt-3, F54G2.1, unc-14,
sul-2, aexr-3, gar-2, F28E10.1, tpa-1, dmsr-8, npr-7, nrx-1, cest-19, unc-18, unc-36, ubc-17, kcnl-1, madd-4, twk-2, nlp-8, egl-21, aex-3, unc-104, unc-13, T28D6.4, unc-7, twk-17, pll-1, gpa-3,
ncx-4, amt-3, lec-3, npr-3, K05F1.6, plc-1, nhr-138, rbf-1, cah-6, mvk-1, unc-10, lgc-39, dop-1, unc-58, avr-14, ceh-18, F20D6.8, gar-1, trp-2, T12A7.2, dgk-5, rab-3, eat-4, C06E7.2, abts-3,
sue-1, M02E1.1, unc-41, clip-1, trk-1, unc-9, ndrr-2, flp-1, kcnl-2, nlp-13, F10E7.9, kin-2, ida-1, glb-24, glr-5, F54E4.3, pitp-1, hlh-30, cab-1, F54C9.7, slo-2, dlk-1, mgl-3, nrsn-1, gpa-7,
frm-3, F20A1.4, H01G02.3, tyra-3, pkc-1, egl-2, F32B5.7, pdfr-1, mgl-2, kvs-3, VM106R.1, ncs-2, K09E9.4, grk-1, srsy-2, F33G12.6, nssp-70, saeg-1, glc-3, nep-11, dgk-1, qui-1, dmsr-1, ptl-1, tax-6,
gpcp-1, nhr-40, sipa-1, pdf-1, Y54G2A.26, unc-43, daf-37, tag-180, frm-8, pghm-1, kin-1, mpz-1, egl-8, nssp-60, ckr-2, nhr-1, pde-3, gbb-2, DH11.5, snt-5, pde-1, nca-2, unc-108, dop-5, aat-5,
lim-9, mfsd-6, inx-1, snt-4, npr-2, ilcr-1, cmk-1, nep-26, rig-3, C03H5.6, nlp-18, F21D12.3, unc-1, tom-1, T28D6.5, jnk-1, prhg-1, syd-1, jip-1, nlp-14, ZK265.7, unc-103, rimb-1, clh-2, unc-80

Gene list: amino acid transport (GO:0006865)
